# ZNF8 (zinc finger protein 8)

Organism: Homo sapiens
Source: ChEA3 tissue library, other lower GI
Content: genes co-expressed with the factor in samples of this tissue

Co-expressed genes (300):
SLC35E3, ZNF26, ZNF382, C5AR2, ATXN2, USP8, HINFP, C15orf40, GIGYF2, YIPF4, ZBTB8B, ZNF793, CNR2, NUBPL, ZNF713, UPF2, RASEF, C2CD3, MTO1, MCF2L2, CACNA1A, TRAPPC2, FBXL20, METTL2B, ZNF791,
KIR3DX1, PCNX2, LARP1B, SMARCC1, ZNF774, MAGI1, ZBTB25, VASH2, MPV17L, CCDC90B, GOSR1, ZBTB8A, PRRC2C, ZNF7, FRMPD1, CD200, VPS53, AC073065.3, CFAP251, ORC6, GDPGP1, ZNF844, CHST12, METTL21A, SNX29P2,
SCRG1, SNX22, PEX26, ZMYND8, ZNF665, IRGQ, RNPC3, ZNF554, CCDC122, CHD6, C17orf75, TSLIG3C, CEP104, DNAJC7, XPNPEP3, OPA3, MEMO1, EXOSC6, NBPF9, IHO1, DNAAF1, RNFT2, LRRC2, FBXW10, SCAND2P,
EXPH5, TNFRSF9, SAG, NPFFR1, RP11-307A17.2, PNPT1, ZNF99, IFT54, LRCH3, E2F3P2, RPL32P3, CFAP221, ZNF396, GFOD2, DYNC1I2, TMEM116, POLR2J3, ZNF383, TRIM73, GARRE1, HSPA4L, AAK1, ZNF556, AHI1, ZNF506,
LINC02210, P2RX5-TAX1BP3, PHACTR4, TRIM72, HELB, DDX46, CICP27, SPRYD4, AC025335.1, FAM110D, PTGES3L, SRGAP1, ARB2A, RBM22P2, RFC1, WHAMM, MCPH1, CCDC191, RASGRP3, HMGB1P39, CCR4, KCNK6, RPS6KA5, SGO2, KCNJ5,
CACNG8, TVP23C, AC069542.1, NUGGC, CWF19L2, FUT1, RAD51D, RSRC2, CCL16, TAF1D, SLC35E1, SDCCAG8, LIN28A, RNF168, CFAP97D1, RP11-111M22.2, RP11-229P13.2, FBXO48, MITD1, TMEM192, DRAXIN, KIF6, MTDH, AP006285.1, AP006285.2,
RSPH3, HNRNPA1P54, GTF2IRD2, ASTN2, ANKRD12, ZC3H13, ZNF70, FBXO27, PRXL2C, MEFV, DPPA4, RPP14, AP1M1, MTRNR2L4, POLN, ABCB5, ZPR1, MORN3, ZNF567, ARID4B, TMEM161B, SGK3, DOCK8-AS1, CLIP1, ZNF283,
RP4-701O16.5, NRDE2, LIN52, GATAD1, SKA1, STAG3L2, BBOF1, CABYR, RP11-346I3.2, FAM227A, HEBP2, NOL9, RP11-345J4.5, BNIPL, CSPP1, PTPN2, WDR31, SRGAP3, SHOX, BDP1, ZNF430, ZNF850, SLC36A2, ZNF431, GPAA1P2,
BOD1L1, ZBTB43, PGBD4, DNAL1, TCF23, SOX4, HMGB1P5, SH2D3A, DRC8, EIF5B, MGC2752, SFSWAP, FCAR, TSPAN10, AC074019.2, UQCRHL, CHAF1B, SYAP1, ZNF101, RHEX, DCDC1, FAM133B, SRP19, GPR12, DYNC2I1,
NEK5, ANKRD36, PCBD2, TLCD2, EMC3-AS1, GEMIN6, EFCAB11, ANKRD36B, ZRSR2, STPG1, NSRP1, HCAR1, OLA1P3, MMACHC, AC110926.4, ZNF302, RP11-566K19.12, NPIPB3, CTRC, ANKRD36C, ZNF471, ZFP42, PRRG3, CBFA2T2, MPHOSPH8,
LRRC57, FAM221A, DHFR2, PCDHA9, ERICH1, PRP4K, PAAF1, TMEM266, SLC4A8, MTRFR, GABPB2, ACOT9, KDM5A, POLR1G, AK9, CRX, AP003068.18, CTCFL, F2RL3, ANKLE2, LRRFIP1, OR7D2, TAF8, GMEB1, LYPD5,
NMNAT1, METAP2, ANKRD18A, ORAI2, MRPS17P1, CA5A, RGSL1, PLA2G2C, PGM5P2, RHD, IZUMO2, NANOG, CDK11A, GBP1P1, ERC2, TRMT10B, TMEM40, TTPAL, SLC27A5, ZNF835, CYP1A2, HRK, RP11-383F6.1, FAM186A, KLRD1
